Organism: Schizosaccharomyces pombe
Source: PomBase single-locus phenotype annotations

Genes whose perturbation gives this phenotype (2):
- pom1 (DYRK family cell polarity protein kinase Pom1): pom1-as (unknown, Not assayed or wild type, microscopy) PMID:25720772; pom1delta (deletion, microscopy) PMID:18328707
- scd2 (Cdc42 GTPase complex scaffold subunit Scd2): ral3-cor-C-GFP (fusion_or_chimera, Not assayed or wild type, microscopy) PMID:10574765

Phenotype: protein mislocalized to non-growing cell tip
A cell phenotype observed in the vegetative growth phase of the life cycle in which a protein that is not normally found at the non-growing cell tip is observed there.
Identifier: FYPO:0005466
Synonyms: ectopic protein localization to non-growing cell tip; protein mislocalised to non-growing cell tip; protein mislocalised to non-growing cell tip during vegetative growth; protein mislocalized to non-growing cell end; protein mislocalized to non-growing cell tip during vegetative growth
Parent terms: is a protein mislocalized to cell tip
